# syndromic X-linked mental retardation 35

Organism: Drosophila melanogaster
Source: Alliance of Genome Resources disease annotations
Evidence codes: IEA electronic annotation

A syndromic X-linked intellectual disability that has material basis in mutation in the RPL10 gene on chromosome Xq28.

Associated genes (1):
- RpL10 (Ribosomal protein L10): implicated via orthology, IEA based on RPL10 (Hsa)

Identifier: DOID:0080241
Synonyms: INTELLECTUAL DEVELOPMENTAL DISORDER, X-LINKED, SYNDROMIC 35; INTELLECTUAL DISABILITY, X-LINKED, SYNDROMIC, 35; MRXS35; syndromic X-linked intellectual developmental disorder 35; syndromic X-linked intellectual disability 35
Parent terms: is a syndromic X-linked intellectual disability; is a X-linked recessive disease
